# Semliki Forest virus excised_polyprotein 1..755

Organism: Homo sapiens
Source: Enrichr library Virus-Host PPI P-HIPSTer 2020
Set type: human proteins that interact, or are predicted to interact, with a virus or viral protein
Resource: http://phipster.org/

Genes (29):
- YWHAB (tyrosine 3-monooxygenase/tryptophan 5-monooxygenase activation protein beta)
- FN1 (fibronectin 1)
- RAD23B (RAD23 nucleotide excision repair protein B)
- TARS1 (threonyl-tRNA synthetase 1)
- CDK2 (cyclin dependent kinase 2)
- CTNNB1 (catenin beta 1)
- YWHAQ (tyrosine 3-monooxygenase/tryptophan 5-monooxygenase activation protein theta)
- YWHAE (tyrosine 3-monooxygenase/tryptophan 5-monooxygenase activation protein epsilon)
- TERF2 (telomeric repeat binding factor 2)
- EGFR (epidermal growth factor receptor)
- STAT1 (signal transducer and activator of transcription 1)
- SRC (SRC proto-oncogene, non-receptor tyrosine kinase)
- YWHAH (tyrosine 3-monooxygenase/tryptophan 5-monooxygenase activation protein eta)
- EP300 (EP300 lysine acetyltransferase)
- YWHAG (tyrosine 3-monooxygenase/tryptophan 5-monooxygenase activation protein gamma)
- BRCA1 (BRCA1 DNA repair associated)
- SFN (stratifin)
- ATM (ATM serine/threonine kinase)
- YWHAZ (tyrosine 3-monooxygenase/tryptophan 5-monooxygenase activation protein zeta)
- GSK3B (glycogen synthase kinase 3 beta)
- VCAM1 (vascular cell adhesion molecule 1)
- TRIB3 (tribbles pseudokinase 3)
- TERF1 (telomeric repeat binding factor 1)
- STAT3 (signal transducer and activator of transcription 3)
- ARHGEF4 (Rho guanine nucleotide exchange factor 4)
- CSNK2A1 (casein kinase 2 alpha 1)
- SQSTM1 (sequestosome 1)
- BAG3 (BAG cochaperone 3)
- GRB2 (growth factor receptor bound protein 2)
